Organism: Homo sapiens
Source: Human Reference Atlas ASCT+B tables
Organ: placenta
References: PMID:8804361; https://doi.org/10.1155/2021/6662201; https://doi.org/10.1093/humrep/dem265; https://doi.org/10.1290/1071-2690(2001)037<0408:IOECFH>2.0.CO;2; https://doi.org/10.1093/oxfordjournals.humrep.a136040

Gene markers (2):
MCAM, VWF

Cell type: endometrial microvascular endothelial cell, placenta
Located in: endometrial blood vessel
